# hsa-miR-942-5p

Organism: Homo sapiens
Source: ENCORI (starBase), predicted sites supported by Argonaute CLIP-seq

Targets (1569):
NCAM1, MAP3K3, SPIN4, NKTR, LIN52, NR6A1, FAF2, ZNF317, LYPD3, MIMS2, CHST15, FAM168B, URGCP, CDC34, CNOT11, SCML1, SLC35F1, NUS1, SLC7A5, UAP1L1, ILK, ARID4A, CHD9, SIRAL2, ZNF618,
SSR1, ZNF207, EDARADD, MID1IP1, RORA, RBM39, IGF2, KDM5B, KIF13A, LYRM7, CCSAP, SLC25A17, FN1, PURB, HIPK1, MOB2, IER5, PAQR4, PDS5A, GOLGA4, CIC, SLC36A1, DFFA, PSMA3, CD70,
GAPVD1, ASH1L, NHSL1, AC132217.2, TPX2, RAP1GAP2, DNAJC16, ZEB1, CCDC117, MED15, BAZ1B, PRDM4, NUCB1, CRY2, PLCL1, FDFT1, TMEM129, B3GNT5, NUFIP2, COTL1, TTC7B, CRYM, ACTR6, WIPF2, CHD3,
CMSS1, PTPN1, MFHAS1, PIK3R1, ZSCAN25, RNF135, KCTD12, SETX, PBX1, SYT13, B4GALT4, WASF2, MBOAT1, KITLG, VAMP2, RND3, ADIPOR2, LMO7, CHGA, KCNJ10, WWP2, PATL1, H2AZ2, UQCRB, GNAI2,
SLC6A6, TNFAIP3, PPFIA1, CERK, PIK3C3, SLITRK5, RETREG3, ZNF45, ANKRD17, TMEM33, LOXL2, PSD3, PHF20, TAF5L, ZMYM2, STEAP3, HYOU1, PRKG1, FRAT2, KMT2C, PIM2, ARHGEF3, HOXA10, ADCY9, TAOK1,
CGN, AC005154.5, PLEKHA1, PPP6R1, CHGB, PGAP1, ALDH5A1, PRKAB2, ZSWIM1, LAMC1, GATA6, FBXO45, BMPR2, RFFL, VASH1, ATIC, EPRS1, KARS1, CAMK2G, G3BP2, CEMIP2, IL1RAP, LRATD2, POLE, RRM1,
FBXO34, UQCC1, MSH6, SATB2, OTUD4, CHEK1, PCGF5, CAVIN1, ZNF322, TRIOBP, MBD1, ZNF445, FAM222A, LONRF2, TNRC6B, KLF3, AC091959.1, CIT, SFT2D2, CEBPD, ORC5, SNX27, SESN2, ULK3, MYPN,
MTMR4, ATP1B3, MOB4, FUT8, TSC22D3, SLC7A1, MACF1, PGRMC2, GPX1, HNRNPA0, ORMDL1, CDH5, IRF2, NGRN, EAF1, SNRK, FXYD5, SOWAHC, SLC39A10, CAMK2N1, CDCP1, SPATA13, CTDSP2, TCF7L2, DPP9,
ASH2L, TM9SF3, EMP2, SMC4, IER2, KHNYN, MTMR1, NBPF10, SERPINE1, HHIP, WDR76, PLEKHB2, ZNF248, DCP1A, STT3B, AHRR, KDM3B, ITPRID2, DDX6, BRCA2, PIP5K1C, PLXNA2, FRRS1, PRKCE, LRCH4,
AL031708.1, LRP6, EFNA1, ETF1, TNS3, CNOT4, PLOD2, PERP, CHD7, RNF114, HDHD2, NAV1, NUDT16L1, ABL2, PAQR6, FAM53C, COX11, LDLR, HAUS6, CDKN2B, BTBD10, DNAJC7, ITPRIP, CMC2, FNIP1,
NECTIN2, NDC1, CKAP2, CALU, ARCN1, MCFD2, CCND2, WLS, PTPRE, SMAP1, TBC1D20, SLC4A1AP, DMAC1, EIF4H, MECP2, SLC22A23, HDGFL2, ZFP1, SELENOI, GJB1, MCM3, RRM2, ZNF655, CSGALNACT2, DUSP3,
FBXW11, MECOM, DNAJC24, ARL6IP1, PAQR5, SLC41A3, EIF5AL1, RAB14, RBM26, SRSF1, IGFBP3, FBXO46, ACACA, TMEM184B, TGFBR1, GMFB, GRIA1, WDR75, PICALM, CDV3, STK38, FAHD1, ZNF107, MYO10, FEM1A,
CTNNA1, EIF4E3, TSPAN14, RAI14, ESR1, MAP2, ABL1, CFAP97, E2F7, SMARCA5, MAPK1IP1L, PML, RDH11, AC012254.2, TMX2, APLP2, GNL3L, ARID1A, AC002310.4, TNFRSF19, MRAS, PHF3, KCNJ3, BST2, MBP,
PRR14L, TMEM245, ELAVL1, ENTPD7, SPATA33, CALD1, DNAJB12, GPR27, PTPN11, CD69, BAMBI, GNS, CPLX1, SMARCA4, ALYREF, CLPX, POFUT1, QARS1, ATP6V1B2, PKP2, PAG1, KLF9, RRP7A, URI1, PLTP,
NT5DC3, PPP2R2C, BHLHE40, CDC42SE1, ZBTB39, SRSF6, CDC37, IGF2BP1, PPP6C, NSD2, NMD3, UBL4A, ZNF704, SLC40A1, SLC2A1, RYR2, ABCC5, TPM4, ARL6IP5, CADPS2, NEO1, LIPA, ZCCHC3, CASP7, TBL1XR1,
RIMKLB, MARCHF6, CCNG1, SLC19A2, C1orf21, GHITM, RHOBTB3, RRAGA, ADCY1, EGFR, EDEM1, PNMA8B, AVL9, UNC119B, SLFN5, ZBTB11, FRS2, ZMYND8, TMEM63B, FLNB, TXNIP, FAM217B, CARD8, RAC1, LLGL2,
STK17B, PTPRN, AGAP1, UBE4B, SMG5, ARFGEF3, ALDH1A2, ANKRD52, MAP4, ZDHHC9, CCT3, USP37, LMNA, NEU3, ADNP, B4GALT3, RMDN3, UPF1, PPP2R5C, ALG10B, TLE5, OGA, RAPGEF2, SERINC3, MSANTD4,
COQ8A, HMGXB4, ITGA5, MAP2K7, KMT2A, SLC1A2, HBEGF, LIMCH1, PROSER1, PAWR, PYGL, MYO9A, SMARCA2, COL1A2, AC004223.3, HAT1, MAT2B, MTR, IFNAR1, RPL36A-HNRNPH2, ZBTB20, HMGA2, CD46, CHD2, C1QTNF6,
MRPS33, TTL, CELF2, GGCT, NDRG4, IPO11, AC093155.3, FGFR3, PCP4, NGLY1, MYO18A, HUWE1, ALAD, RNF213, TGFBR2, GLYR1, ZNF480, PRDX3, ARHGEF18, CHIC1, ZNF217, NAP1L1, TUFT1, ISCU, SYNPO2L,
CEP350, AC015813.2, RUFY1, SLC35E1, MMS19, NIPAL3, GFPT1, ZNF747, MIA3, SLC35A1, NFIB, DOCK9, MTNAP1, SNX1, ABCA2, AKAP11, ADGRL1, LIMD1, LPGAT1, CACUL1, C12orf76, WDR17, ATP5PD, TIGAR, SETD5,
MIDEAS, AKAP12, PYURF, GCN1, STK40, PAQR3, CDC25A, TMEM37, ZKSCAN1, NAA40, SPRING1, RIT1, GALNT1, JAM3, PGAP6, WBP1L, LCOR, CCN2, CD47, BAG3, IGF1R, ICMT, ZWINT, TOP2B, RSF1,
CTBP2, ZCCHC14, BID, UNK, ERC2, ATP6AP1, SSH1, FTO, ZNF33B, MYO5A, CENPF, PIP4K2A, PSAT1, ANP32A, PRMT5, ALG11, XPO1, KHSRP, FMR1, SWAP70, GOSR1, STING1, CRAT, SIRT2, MOB3A,
ANKRD50, ARF6, TRAM2, NOAZFP, CORO1C, KAT6A, TMEM248, CPLANE2, AL592490.1, VGLL3, OTUD3, EEIG1, AHCY, ASXL2, CTDSPL, TRAF6, BCL2L13, USP46, SLC9A2, GGA2, SLC2A4, PDLIM7, EDRF1, SPTAN1, CDKN1B,
ZNF746, NPEPPS, SLCO1A2, FAAP100, MAP1B, MACROH2A2, HNRNPU, VPS26B, SLC25A44, SLC35A4, RBFOX2, HNRNPH2, SEMA5A, ZNF117, ABHD2, THY1, CASP2, DCTN1, RBM20, DHCR24, ZNF721, ACER2, ETS1, PYGO2, SMCHD1,
ATXN1, MPHOSPH8, YWHAG, DLGAP1, SAP18, ATP9A, PLCB1, TSC1, PRC1, STXBP1, FBXL3, ZFAND3, RPL37, EPDR1, ZC3HAV1, RLF, ATP8B1, TAF3, CLIC4, TENT4A, RRP36, ARFGEF2, SFXN5, USP22, AC068896.1,
AGPAT5, WWC2, LIN28B, IGFBP5, COL12A1, MED13L, TMEM185A, LPP, MAP3K2, HSPB7, GNAS, AP1G1, AC091167.2, GPCPD1, TSC22D1, UQCR11, ACTB, DDIAS, ICE1, AP001931.2, RBSN, ETV3, ZNF362, PRKACB, SLC35A3,
RREB1, NRBP1, BTN2A1, VPS39, PODXL, POM121, ZNF805, ATG13, CREG1, RNF145, ST6GAL1, AC022400.5, ACTC1, MGRN1, TTC3, SSR3, THBS1, BCAR1, DAPK1, NRAS, NUMBL, AL096711.2, PTPRD, HECTD1, TMED8,
ZDHHC5, PTK2B, ADCYAP1, FGFBP3, MAZ, CAMK2A, RPS6KC1, ARIH1, SAPCD2, ARHGAP21, PAM, MIA-RAB4B, TTC4, RAB6B, JUN, KIRREL1, KCTD9, PDZD8, CSNK2A1, PEX19, MAX, CLOCK, PDCD6IP, MXRA7, GRB10,
COG4, TMEM101, SULF1, BBS1, MTURN, AUTS2, TMT1A, USP24, THRA, FNDC3A, TARBP2, GABPA, MYO1C, CDK13, LARP1, AMFR, KIF1C, LSM12, APLP1, AMOT, DNA2, KIAA1549L, MAP4K4, TCAF1, DDX39A,
SCD, ZDHHC7, TEAD4, RRP1B, PPP4R2, SH3BP5, DYRK1A, CEP192, POU2F1, KCTD17, WARS1, TCERG1, TRA2B, MYSM1, NMNAT2, PPP1R9A, TRAK1, DOCK5, SMIM13, PREB, ZNF326, UBE2V2, GRIN2A, AHCYL1, PIEZO1,
NT5E, PUM1, PHLDB2, PSMD7, G2E3, KIF3B, SMARCC2, ALDH7A1, BACE1, DAG1, BIRC5, SUZ12, IGF2BP3, MREG, NTM, SGTA, CUL4B, RASSF5, STK4, BMPR1A, PDIK1L, MASP1, SMAD2, RGS2, CCAR1,
NFIA, MSN, LIMK1, CARS1, COPS2, UNC13B, RIPK2, CEP120, MYCBP, C6orf132, SECISBP2L, PTPDC1, HIRA, DENR, GIMAP5, GJC1, KPNA1, UTP14C, EZH1, RNF14, ERP29, STAT6, CDC50A, PHLDA3, FOXO1,
GALNT2, BCLAF1, FBRS, EMP1, ZNF48, PTPA, SGCB, KDM5A, ATOSA, RNF169, FKBP9, DUSP5, MAF, NTRK2, PSMD2, TBK1, CYTH1, MBTPS1, OSR2, NUDT21, PLEC, STMN4, SLC16A1, ENDOD1, CBX5,
PNPO, C22orf39, MYO5C, PAN2, PRLR, WASHC4, LTBP4, SP1, VPS13A, CHST10, RPP25, MDM2, HSP90B1, APOLD1, CLCN3, TCF12, AC087289.3, ARL5A, CHUK, HSPA5, REV3L, TMEM164, MYLK, WDFY1, TMPPE,
DIPK2A, TMEM43, PPP1R12A, ZNF585B, ESYT2, VAMP4, RAB4B, ZNF106, RTF1, SLC5A6, USP9X, LRP12, ZNF609, FZR1, MRPL38, EXOSC9, ZNF254, PAFAH1B1, NUP62, RAB35, COL9A3, CDK5R1, CAPN2, LONP2, HMGCR,
SOX9, NUTF2, PLS3, GTF2I, ATXN7, NRN1, ZNF460, PTGER4, PPM1B, GIMAP1-GIMAP5, SEC22A, OAS3, KIDINS220, PHC2, ZCCHC7, B4GALT6, CELSR1, URB1, ZNF696, FZD4, CBY1, EIF4G1, MOB1B, CDH2, RIDA,
MIGA2, RBM27, TRAPPC1, ATXN1L, MYH6, SUN1, SCARB2, UBP1, GDNF, KAT7, SYT11, ORC2, ST8SIA3, MYADM, HES1, INSIG1, CDK6, GCC2, MED1, HIC2, PRICKLE2, TULP4, VOPP1, CALM1, ZNF219,
ZBTB2, VSTM2L, LATS2, TMEM209, RABGAP1, YWHAB, SNX33, EIF2AK2, PANK1, CCDC88A, ZDHHC22, MRPL35, NEK7, FGF9, NIN, JUP, NBPF14, IL24, KLHL15, UBR5, XBP1, PDPK1, FADS2, CEP95, S100PBP,
FOXP4, NCAM2, GOLGB1, CCN1, MEGF9, GPC1, SFXN1, BEND7, TBP, ATAD2, PSMD1, SFSWAP, HIPK2, BCL2, EBP, HS2ST1, C19orf47, PPM1A, TACC1, PRKCA, GANAB, UBXN7, TRPM7, PRKAG1, JCAD,
POFUT4, NR1D2, MYL9, NCAPD3, GRAMD4, PDCD11, GAA, B4GAT1, AMOTL2, MGAT1, RIN2, FBXL5, GATC, PTPRF, KIF1A, SMAD7, RAB30, STS, ARHGEF40, MED29, RAB40B, ERRFI1, DUSP4, APEH, CASP3,
ATP6V0E1, JUND, PDCD6-AHRR, BRIP1, SH3PXD2B, CDK5RAP3, ZBTB43, NRIP1, ZEB2, TSKU, TP53INP1, TSPAN13, CCNL2, AGO2, OGFOD3, TTLL4, PRDX6, SLC5A3, SPTBN4, SNX9, SMC1A, INTS3, MSL2, ATP2B1, CYFIP2,
TMX3, ILRUN, VANGL1, PAN3, KIF11, DNAJA1, SAR1A, FBXW2, LMBR1L, RBAK, ZNRF1, SLC2A3, YWHAH, RPLP0, ARRDC3, UBE2D3, ETS2, CAPRIN2, DDX41, NOTCH1, LUC7L2, NEK9, MDN1, RMND5A, NPTX1,
CMYA5, ADARB1, FNDC3B, RNF152, BCAS1, EGLN3, CREBBP, PKM, SRSF4, KPNA5, MAFG, JMJD1C, PBRM1, DNAJC21, SORBS1, CHD6, TRAK2, ERP44, NPNT, IQGAP1, GXYLT1, PFKFB3, SULT4A1, DYRK2, SF1,
RAP2C, ANKRD1, LIN7C, TGOLN2, RNF217, UBE2H, CELF1, AZIN1, NUMA1, SLC39A14, MRFAP1, SPCS2, RAB40C, ZFX, ATP2B2, PPM1F, RAD23B, RPS6KA3, HIVEP2, HAGH, PMS1, IL2RB, RABEP1, CD83, TENT5A,
SERPIND1, MTFMT, ESYT1, MAP3K9, SPOCK2, SPTBN1, ELK3, SOX11, MEGF10, NAGPA, SRP72, FOXN3, TNS1, PSMD3, ODF2, KBTBD11, SPTLC2, EEF1AKMT2, KIAA0408, MN1, SPATA2, AGPS, DGCR2, GUCY1A1, OTUD7B,
PES1, NEFH, TET2, AP002748.5, SLTM, SINHCAF, IGF2BP2, ADCY7, ZNF37A, CLDN12, BTG2, KDM6B, LIFR, EMC1, SV2A, HYCC2, ARID5B, SMARCC1, ATF1, ZNF180, TSN, USP14, ANKRD11, ZNF264, MCAM,
DCAF5, VHL, ELK4, PTK2, ZNF554, PPP2R1A, ZNF276, STAT5B, MRPS25, ZBTB10, ZBTB21, CREB3L2, STIP1, RAF1, PWWP3A, DST, RETREG1, CSNK1A1, FMC1-LUC7L2, FLII, SOX4, SLC30A6, FGD4, PAK2, DIRAS2,
SENP5, MTCL2, SMKR1, CELF6, ZBTB5, TEX19, TMEM39A, FAM13A, ZNF24, CRACR2A, BCL2L2, NBPF12, SLC6A15, THRB, SUSD6, CHKA, TOP3B, LAPTM5, RANBP2, RALB, AC009690.1, DCAF7, SGIP1, MEST, GLI3,
OXSR1, CACNB4, PIK3IP1, GUCD1, MOSMO, NEGR1, EFR3A, SP3, BPNT2, ST3GAL2, YPEL5, XPO7, NMT1, OSBPL8, PRR12, TBC1D13, ERC1, CUL4A, SDHAF1, ZNF518A, TRIB1, TMBIM6, EPHA7, ITPRIPL2, PTBP3,
DPP4, PCNP, MBNL1, GDAP1, SPINT1, SLC1A1, SNX10, RBM8A, NOTCH2, IRF1, IRF2BP2, CDC42BPA, TRIM33, USF3, PPIG, SET, NPHP3-ACAD11, REXO4, PER3, WARS2, SETD1A, ZNF343, THBD, PRKDC, TXNDC5,
UNG, ZBTB1, CLCN5, SEPTIN9, PCGF6, PHYHIP, RABL3, GAS7, MCM10, CNOT12, PCDH20, ATP2A2, SYNPO, TMTC3, ATP2B4, RUNX1, KLHL12, CD59, PEG10, STRAP, SERTAD2, MCL1, TF, PHLPP2, COA5,
PDK1, INTS14, NKAPD1, PHACTR1, OGFR, ANKRD40, TMEM130, H1-0, WASF3, RCC2, SACS, EIF4G3, CDC37L1, GOLGA8B, PCDH9, BCAT1, CLTB, GTF2A1, PTGR3, KIF1B, AL391628.1, BZW1, RDH10, SF3A2, MSL1,
SSTR3, SIX4, GNPTAB, AP3M2, ABHD17B, MKLN1, ANTXR1, CRKL, THOC5, USP38, EI24, TRPM8, DHRS13, MARVELD1, RBM15, PRKAR1A, SIGMAR1, ASB2, VDAC3, PPP1R12C, RAB3B, NUDCD3, RAPGEF1, TMEM184A, CEP55,
RRBP1, VAMP3, GOLM1, DCTN4, AGAP2, ZCCHC24, RALBP1, POM121C, NCBP3, CLCC1, HSPD1, IREB2, CDCA7, MARCKS, CDKN1A, ZNF250, SHPRH, CTNND1, SMOX, RTCA, MTUS1, ESM1, ATP6V1A, AGO1, TCF3,
BLMH, LUC7L3, KBTBD8, TIA1, CANT1, EXT1, TRAF3, TMEM109, HP1BP3, SETD7, CBLB, APBB2, CAND1, IKZF3, GIGYF2, DDX21, TNPO1, USP1, FUT1, ZNF146, BTRC, SPTLC1, CREBRF, NAB1, MEX3A,
PDPR, IGF2R, DYNC1H1, CAPZB, PUS7L, LARP7, SUPT16H, SRRM4, GABPB2, SUPT7L, KLF7, PLEKHO2, RAB31, RGS3, BLOC1S5-TXNDC5, MTF2, ARHGAP19, ZNF140, HNRNPA3, ACBD3, ATP6V0D1, IRX2, ZNF266, SHB, TMEM135,
ST7L, DDX5, EFHD2, RBM12, FGF12, SQSTM1, UBXN4, MRFAP1L1, GLUL, RNF38, SON, ELP1, TMX4, SSR2, CXCL12, DNAJC5, BTBD1, CENPB, KIF21A, HSDL1, NCAPD2, NID2, TANC1, DNMT1, GATB,
NRXN1, TMED5, RRM2B, AFTPH, TK2, ARPC5L, POGK, LITAF, GIT2, ATP6V1C1, CYTH3, XPC, RAB11FIP5, ATRX, CNNM3, FAM120B, RAB22A, TMED10, GMEB2, CRAMP1, RASAL2, E2F3, SPOPL, PABIR2, NBEAL1,
TMEM123, PDXK, ZNF302, FBLN5, CCND1, MAP2K4, HECW2, NUP155, SERPINB9, FAF1, CLNS1A, C2CD2, PRMT9, CAP1, ZNF664, ITGAV, ATP5MK, ZNF589, KCNC4, HOMER1, C6orf62, GNG2, PIGY, EFTUD2, WDR89,
GJA1, XRN2, JARID2, AC097634.4, NFASC, GTF3C4, SLC7A2, ROCK2, MGAT4A, MYBL1, RAP2A, SLC24A3, MROH7-TTC4, APLN, STOM, ADD1, ZNF710, FAM107B, PSKH1, MAP1A, SNRPC, KCTD15, RUNX3, MYH9, CPEB2,
ADH5, ANOS1, RAD51AP1, SGMS1, CD2AP, PTPRJ, PRKRIP1, ZNF136, FAS, TPD52L2, USP7, MRPL17, MIB1, AC068831.6, TANC2, FJX1, LIF, HADH, TAX1BP1, CLUH, FYTTD1, ATP6V1H, DDAH1, RAB9A, RBBP7,
ZFAT, FXR1, DLC1, AL139260.3, UBE2Z, ARL8A, SCAMP1, ZNF608, MAT2A, PLAGL2, EXOC7, SH3PXD2A, TNRC18, MAPK14, ZNF768, GNA13, PLP1, AREL1, NAA50, DENND5B, SORL1, SPOCK1, EEA1, MTDH, XRN1,
GAD1, TSPAN5, CACTIN, NDST2, BTBD9, IBTK, MAPK1, SLC38A7, SLC4A10, FXR2, GIGYF1, ZC3H13, ZNF652, TMEM167A, ROBO1, SGPL1, PDPN, OAZ1, RO60
